GO term: NADP+ biosynthetic process
Species: Xenopus laevis
Database: Gene Ontology annotations
Description: The chemical reactions and pathways resulting in the formation of nicotinamide adenine dinucleotide phosphate (NADP+) from NAD+. NADP+ is a coenzyme that interconverts with its reduced form, NADPH, in many redox and biosynthetic reactions.
Identifier: GO:0006741
Synonyms: NADP (oxidized) biosynthesis; NADP (oxidized) biosynthetic process; NADP (reduced) biosynthesis; NADP (reduced) biosynthetic process; NADP anabolism; NADP biosynthesis
Parent terms: is a purine nucleotide biosynthetic process; is a NADP+ metabolic process; is a nicotinamide nucleotide biosynthetic process; is a NAD+ metabolic process
Aspect: biological process
Evidence codes: IEA electronic annotation

Genes annotated directly (2):
- nadk.L (NAD kinase L homeolog): acts upstream of or within, IEA
- nadk2.S (NAD kinase 2, mitochondrial S homeolog): acts upstream of or within, IEA
